Organism: Homo sapiens
Source: Enrichr library GO Biological Process 2026
Set type: genes annotated to a Gene Ontology biological process
Resource: http://www.geneontology.org/

Genes (59):
ACSL3, ACTB, ANXA1, ANXA2, APOE, BAK1, BOK, C2CD5, CALY, CBLL1, CCL19, CD151, CEBPB, CHP1, CHRM1, CLIP3, DAB2, DLL1, DOC2B, DYNC1H1, DYNC1I1, DYNC1I2, DYNC1LI1, DYNC1LI2, DYNLL1,
DYNLL2, DYNLRB1, DYNLRB2, DYNLT1, DYNLT3, FLOT1, GPC3, GPIHBP1, GSK3A, GSK3B, HIP1R, INPP5K, LACRT, LRP1, LRRK2, MLC1, NUMA1, PLA2G7, PLAA, PLD3, PLD4, RHBDD1, SCIN, SGK2, SIVA1,
SMPD1, SNCA, SPAG5, SYNGR3, SYT3, SYT9, TFR2, TNF, ZNF205

Gene set: Positive Regulation of Transport (GO:0051050)
